# positive regulation of I-kappaB phosphorylation

Organism: Bos taurus
Source: Gene Ontology annotations
Aspect: biological process
Evidence codes: ISS sequence or structural similarity

Any process that activates or increases the frequency, rate or extent of I-kappaB phosphorylation.

Genes annotated directly (1):
- DDRGK1 (DDRGK domain containing 1): involved in, ISS

Identifier: GO:1903721
Synonyms: positive regulation of IkappaB phosphorylation; positive regulation of IKB phosphorylation; positive regulation of inhibitor of kappaB phosphorylation; positive regulation of inhibitor of NF-kappaB phosphorylation; up regulation of I-kappaB phosphorylation; up regulation of IkappaB phosphorylation
Parent terms: is a positive regulation of protein phosphorylation; is a regulation of I-kappaB phosphorylation
Regulates: positively regulates I-kappaB phosphorylation
